Organism: Drosophila melanogaster
Source: FlyEnrichr library GO Biological Process 2018
Set type: genes annotated to a Gene Ontology biological process

Genes (22):
aub, bic, cnc, cup, enc, exu, Khc, mael, mago, mira, par-1, Pka-C1, Rab11, Rop, spn-E, spn-F, stau, swa, Syt1, Syx1A, TER94, tsu

Gene list: regulation of oocyte development (GO:0060281)
